Organism: Rattus norvegicus
Source: Gene Ontology annotations
Aspect: molecular function
Evidence codes: IBA biological aspect of ancestor; IEA electronic annotation; IMP mutant phenotype; ISO sequence orthology

Genes annotated directly (4):
- Lypd6b (Ly6/Plaur domain containing 6B): enables, IEA; IBA; ISO
- Agrn (agrin): enables, IBA; ISO
- Lypd6 (Ly6/Plaur domain containing 6): enables, IEA; ISO
- Tmem35a (transmembrane protein 35A): enables, IMP PMID:26875622; IBA; IEA; ISO

Genes annotated directly: enables, ISO (4):
- Pate4b (prostate and testis expressed 4B)
- Pate1 (prostate and testis expressed 1)
- Slurp2 (secreted Ly6/Plaur domain containing 2)
- Lynx1 (Ly6/neurotoxin 1)

Further genes annotated to more specific terms (11):
Cdk5, Ly6al1, Ly6e, Ly6g6d, Ly6g6e, Ly6h, Ly6i, Lypd1, Pate14, Pate14l1, Slurp1

GO term: acetylcholine receptor regulator activity
Interacting (directly or indirectly) with acetylcholine receptors such that the proportion of receptors in the active form is changed.
Identifier: GO:0030548
Parent terms: is a neurotransmitter receptor regulator activity
Child terms with annotated genes: acetylcholine receptor activator activity (3); acetylcholine receptor inhibitor activity (11)
